# metalloexopeptidase activity

Organism: Caenorhabditis elegans
Source: Gene Ontology annotations
Aspect: molecular function
Evidence codes: IBA biological aspect of ancestor; IEA electronic annotation

Catalysis of the hydrolysis of a peptide bond not more than three residues from the N- or C-terminus of a polypeptide chain by a mechanism in which water acts as a nucleophile, one or two metal ions hold the water molecule in place, and charged amino acid side chains are ligands for the metal ions.

Genes annotated directly (3):
- map-2 (Methionine aminopeptidase 2): enables, IBA
- F53B6.5 (Peptidase_M24 domain-containing protein): enables, IBA
- T27A8.3 (Putative uncharacterized protein T27A8.3): enables, IBA

Genes annotated directly: enables, IEA (4):
- dpt-1 (Dipeptidyl peptidase 3)
- Y39A3B.1 (Peptidase M28 domain-containing protein)
- B0495.7 (Putative endoplasmic reticulum metallopeptidase 1-A)
- C44B7.11 (Putative endoplasmic reticulum metallopeptidase 1-B)

Further genes annotated to more specific terms (33):
AC3.5 anp-1 app-1 ccpp-1 ccpp-6 cpd-1 cpd-2 dnpp-1 egl-21 F02D8.4 F49B2.6 gcp-2.1 icpp-55 K12C11.1 map-1 pam-1 pes-9 pid-5 R03G8.6 suro-1 T06A4.1 T06A4.3 T12E12.6 T16G12.1 W01A8.6
Y18H1A.9 Y42A5A.1 Y47G6A.19 Y53F4B.20 Y59C2A.1 Y67D8C.9 Y71H2AM.11 ZC434.9

Identifier: GO:0008235
Parent terms: is a metallopeptidase activity; is a exopeptidase activity
Child terms with annotated genes: metallocarboxypeptidase activity (15); metalloaminopeptidase activity (19); metallodipeptidase activity (2)
